# Palpitations

Organism: Homo sapiens
Source: Harmonizome dataset DisGeNET Gene-Phenotype Associations
Set type: phenotype
Association: gene-phenotype associations curated from genetic association studies
Measurement: genetic association by data aggregation from genome-wide association and other genetic association studies

A sensation that the heart is pounding or racing, which is a non-specific sign but may be a manifestation of arrhythmia. (Human Phenotype Ontology, HP_0001962)

Genes (69):
AGPAT2 ATRX BSCL2 CACNA1S CACNA2D1 CAV1 CAV3 CAVIN1 CDH23 CLCNKB CNBP CPA6 CRELD1 DAXX DLST DSC2 DSG2 FH FKRP FOS GABRA3 GATA4 GATA6 GYG1 ISCU
JPH2 KCNA5 KCND3 KCNE2 KCNH2 KCNJ18 KCNJ2 KCNQ1 KIF1B MAX MDH2 MEN1 MYL2 MYL3 MYL4 NPPA NR2F2 PKP2 POLG POLG2 POPDC1 PPARG PRKAG2 RET RRM2B
SCN5A SCN9A SDHA SDHAF2 SDHB SDHC SDHD SLC12A3 SLC25A11 SLC25A4 STRN4 TET2 TMEM127 TMEM43 TMEM94 TP53 TTN TWNK VHL

Link: https://www.disgenet.org/browser/0/1/0/C0030252
